Organism: Homo sapiens
Source: DGIdb

Targets (5):
- CYP1A2 (cytochrome P450 family 1 subfamily A member 2): DTC
- CYP3A4 (cytochrome P450 family 3 subfamily A member 4): DTC
- DDC (dopa decarboxylase): inhibitor; GuideToPharmacology
- KDM4E (lysine demethylase 4E): DTC
- PKM (pyruvate kinase M1/2): DTC

Compound: 3-HYDROXYBENZYLHYDRAZINE
